Gene set: Memory Loss
Species: Homo sapiens
Database: Enrichr library DisGeNET
Set type: genes associated with a disease
Resource: https://www.disgenet.org

Genes (125):
- ABCA1 (ATP binding cassette subfamily A member 1)
- ABCA7 (ATP binding cassette subfamily A member 7)
- ACHE (acetylcholinesterase (Yt blood group))
- ADA2 (adenosine deaminase 2)
- AKAP5 (A-kinase anchoring protein 5)
- ALDH2 (aldehyde dehydrogenase 2 family member)
- APOE (apolipoprotein E)
- APP (amyloid beta precursor protein)
- AVP (arginine vasopressin)
- BCL2 (BCL2 apoptosis regulator)
- BDNF (brain derived neurotrophic factor)
- C9orf72 (C9orf72-SMCR8 complex subunit)
- CAMTA1 (calmodulin binding transcription activator 1)
- CD244 (CD244 molecule)
- CHMP2B (charged multivesicular body protein 2B)
- CHRM1 (cholinergic receptor muscarinic 1)
- CHRNA7 (cholinergic receptor nicotinic alpha 7 subunit)
- COMT (catechol-O-methyltransferase)
- CREB1 (cAMP responsive element binding protein 1)
- CRTC1 (CREB regulated transcription coactivator 1)
- CSF1R (colony stimulating factor 1 receptor)
- CTSB (cathepsin B)
- CX3CR1 (C-X3-C motif chemokine receptor 1)
- DNMT1 (DNA methyltransferase 1)
- DRD2 (dopamine receptor D2)
- ECM1 (extracellular matrix protein 1)
- EGFR (epidermal growth factor receptor)
- EIF2B1 (eukaryotic translation initiation factor 2B subunit alpha)
- EIF2B2 (eukaryotic translation initiation factor 2B subunit beta)
- EIF2B3 (eukaryotic translation initiation factor 2B subunit gamma)
- EIF2B4 (eukaryotic translation initiation factor 2B subunit delta)
- EIF2B5 (eukaryotic translation initiation factor 2B subunit epsilon)
- FASTKD2 (FASTK mitochondrial RNA regulator 2)
- FGF14 (fibroblast growth factor 14)
- FMR1 (fragile X messenger ribonucleoprotein 1)
- FUS (FUS DNA/RNA binding protein)
- GABRA5 (gamma-aminobutyric acid type A receptor subunit alpha5)
- GATA3 (GATA binding protein 3)
- GIT1 (GIT ArfGAP 1)
- GNE (glucosamine (UDP-N-acetyl)-2-epimerase/N-acetylmannosamine kinase)
- GRIN2B (glutamate ionotropic receptor NMDA type subunit 2B)
- GRN (granulin precursor)
- GRPR (gastrin releasing peptide receptor)
- HLA-DPB1 (major histocompatibility complex, class II, DP beta 1)
- HRH3 (histamine receptor H3)
- HSF1 (heat shock transcription factor 1)
- HSP90AA1 (heat shock protein 90 alpha family class A member 1)
- HTR1A (5-hydroxytryptamine receptor 1A)
- HTR6 (5-hydroxytryptamine receptor 6)
- HTR7 (5-hydroxytryptamine receptor 7)
- IGF2 (insulin like growth factor 2)
- IL1B (interleukin 1 beta)
- IL6 (interleukin 6)
- INS (insulin)
- ITM2B (integral membrane protein 2B)
- KL (klotho)
- LNPEP (leucyl and cystinyl aminopeptidase)
- MAGI2 (membrane associated guanylate kinase, WW and PDZ domain containing 2)
- MAPT (microtubule associated protein tau)
- MDK (midkine)
- MIF (macrophage migration inhibitory factor)
- MMEL1 (membrane metalloendopeptidase like 1)
- MT-CO1 (mitochondrially encoded cytochrome c oxidase I)
- MT-CO2 (mitochondrially encoded cytochrome c oxidase II)
- MT-CO3 (mitochondrially encoded cytochrome c oxidase III)
- MT-ND1 (mitochondrially encoded NADH dehydrogenase 1)
- MT-ND4 (mitochondrially encoded NADH dehydrogenase 4)
- MT-ND5 (mitochondrially encoded NADH dehydrogenase 5)
- MT-ND6 (mitochondrially encoded NADH dehydrogenase 6)
- MT-TF (mitochondrially encoded tRNA phenylalanine)
- MT-TH (mitochondrially encoded tRNA histidine)
- MT-TL1 (mitochondrially encoded tRNA leucine 1 (UUA/G))
- MT-TQ (mitochondrially encoded tRNA glutamine)
- MT-TS1 (mitochondrially encoded tRNA serine 1 (UCN))
- MT-TS2 (mitochondrially encoded tRNA serine 2 (AGU/C))
- MT-TW (mitochondrially encoded tRNA tryptophan)
- MTHFR (methylenetetrahydrofolate reductase)
- MTOR (mechanistic target of rapamycin kinase)
- NGF (nerve growth factor)
- NLGN1 (neuroligin 1)
- NOTCH3 (notch receptor 3)
- NPY (neuropeptide Y)
- NQO2 (N-ribosyldihydronicotinamide:quinone dehydrogenase 2)
- NRXN2 (neurexin 2)
- PAH (phenylalanine hydroxylase)
- PDGFB (platelet derived growth factor subunit B)
- PDGFRB (platelet derived growth factor receptor beta)
- PNOC (prepronociceptin)
- PRKAR1B (protein kinase cAMP-dependent type I regulatory subunit beta)
- PRKCG (protein kinase C gamma)
- PRKN (parkin RBR E3 ubiquitin protein ligase)
- PRNP (prion protein (Kanno blood group))
- PSEN1 (presenilin 1)
- PSEN2 (presenilin 2)
- PTGER1 (prostaglandin E receptor 1)
- PTPN5 (protein tyrosine phosphatase non-receptor type 5)
- RBBP4 (RB binding protein 4, chromatin remodeling factor)
- REL (REL proto-oncogene, NF-kB subunit)
- SIGMAR1 (sigma receptor chaperone 1)
- SIM1 (SIM bHLH transcription factor 1)
- SLBP (stem-loop histone mRNA binding protein)
- SLC17A6 (solute carrier family 17 member 6)
- SLC17A7 (solute carrier family 17 member 7)
- SLC20A2 (solute carrier family 20 member 2)
- SLC6A3 (solute carrier family 6 member 3)
- SLC6A4 (solute carrier family 6 member 4)
- SOD1 (superoxide dismutase 1)
- SORL1 (sortilin related receptor 1)
- SPAST (spastin)
- SPG7 (SPG7 matrix AAA peptidase subunit, paraplegin)
- SPHK2 (sphingosine kinase 2)
- SQSTM1 (sequestosome 1)
- STAT3 (signal transducer and activator of transcription 3)
- SYP (synaptophysin)
- TARDBP (TAR DNA binding protein)
- TMEM106B (transmembrane protein 106B)
- TNFRSF13B (TNF receptor superfamily member 13B)
- TOMM40 (translocase of outer mitochondrial membrane 40)
- TREM2 (triggering receptor expressed on myeloid cells 2)
- TYROBP (transmembrane immune signaling adaptor TYROBP)
- VAMP1 (vesicle associated membrane protein 1)
- VCP (valosin containing protein)
- VEGFA (vascular endothelial growth factor A)
- VPS13A (vacuolar protein sorting 13 homolog A)
- XPR1 (xenotropic and polytropic retrovirus receptor 1)
